# WAY-381807

Organism: Homo sapiens
Source: Probes & Drugs

Targets (7):
- HSD17B10 (hydroxysteroid 17-beta dehydrogenase 10): biochemical pActivity 4.6
- LMNA (lamin A/C): biochemical pActivity 4.95
- RORC (RAR related orphan receptor C): biochemical pActivity 6.2
- HPGD (15-hydroxyprostaglandin dehydrogenase): biochemical pActivity 4.55
- ALDH1A1 (aldehyde dehydrogenase 1 family member A1): biochemical pActivity 4.6
- MAPT (microtubule associated protein tau): biochemical pActivity 4.4
- KDM4E (lysine demethylase 4E): biochemical pActivity 4.55
